Structure: adult antennal lobe projection neuron DL1 adPN
Species: Drosophila melanogaster
Database: Alliance of Genome Resources curated wild-type expression
Description: Adult uniglomerular antennal lobe projection neuron from the ad neuroblast (ALad1) lineage whose dendrites mainly innervate antennal lobe glomerulus DL1. This is the first cell type to be generated post-embryonically by neuroblast ALad1 (Yu et al., 2010). The axons of these neurons innervate a small area at the ventroposterior edge of the lateral horn. There are around two of these per hemisphere and they fasciculate with the medial antennal lobe tract and they are cholinergic (Bates et al., 2020).
Identifier: FBbt:00067353
Synonyms: DL1 adPN; DL1_adPN; iACT (DL1); mALT (DL1); mAPT (DL1)
Parent terms: is a persistent antennal lobe projection neuron; is a secondary neuron; is a adult olfactory projection neuron; is a antennal lobe projection neuron to mushroom body; is a adult antennal lobe projection neuron to lateral horn; is a adult cholinergic neuron; is a adult uniglomerular antennal lobe projection neuron adPN

Genes expressed here (3):
- acj6 (abnormal chemosensory jump 6): (adult stage, immunohistochemistry) PMID:17276922; (adult stage, in situ reporter) PMID:20808769
- Chi (Chip): (adult stage, immunohistochemistry) PMID:17276922
- tup (tailup): (adult stage, immunohistochemistry) PMID:17276922
